proteasome binding
Aspergillus nidulans FGSC A4, Gene Ontology annotations

Binding to a proteasome, a large multisubunit protein complex that catalyzes protein degradation.

Identifier: GO:0070628
Parent terms: is a protein-containing complex binding
Aspect: molecular function
Evidence codes: IBA biological aspect of ancestor; IEA electronic annotation

Genes annotated directly (2):
- ANIA_02212 (E2 ubiquitin-conjugating protein UBC1): enables, IEA
- ANIA_05607 (proteasome activator BLM10): enables, IEA

Genes annotated directly: enables, IBA (5):
ANIA_10722, ANIA_01049, ANIA_11102, sts1, ANIA_02304
